OMIM Gene-Disease Associations
Organism: Homo sapiens
Source: Harmonizome
Disease- or phenotype-causing gene mutations for heritable human diseases or phenotypes curated from biomedical publications

neutral lipid storage disease with myopathy: PNPLA2
{systemic lupus erythematosus with nephritis, susceptibility to, 1}: SLEN1
mental retardation, x-linked, syndromic 32: CLIC2
mucopolysaccharidosis ii: IDS
  A mucopolysaccharidosis characterized by a deficiency of the lysosomal enzyme iduronate sulfatase. (Human Disease Ontology, DOID_12799)
methylmalonic aciduria, vitamin b12-responsive: MMAA
pituitary hormone deficiency, combined, 5: HESX1
thyroid carcinoma with thyrotoxicosis: TSHR
preeclampsia/eclampsia 5: CORIN
{nevus sebaceous, somatic}: HRAS
charcot-marie-tooth disease, type 1c: LITAF
renal glucosuria: SLC5A2
cerebellar hypoplasia and mental retardation with or without quadrupedal locomotion 1: VLDLR
frontometaphyseal dysplasia: FLNA
  Frontometaphyseal dysplasia (FMD) is a form of frontootopalatodigital syndrome (see this term), characterized by anomalous ossification and skeletal patterning of the axial and appendicular skeleton, severe facial dysmorphism and conductive and sensorineural hearing loss. (Orphanet Rare Disease Ontology, Orphanet_1826)
aplastic anemia: NBN
  An anemia that is characterized by a deficiency of red blood cells, white blood cells and platelets produced by bone marrow. (Human Disease Ontology, DOID_12449)
renal cell carcinoma, papillary, 1, familial and somatic: MET
peroxisome biogenesis disorder 2b: PEX5
alveolar capillary dysplasia with misalignment of pulmonary veins: FOXF1
{systemic lupus erythematosus with nephritis, susceptibility to, 3}: SLEN3
severe combined immunodeficiency, t cell-negative, b-cell/natural killer-cell positive: PTPRC
bestrophinopathy, autosomal recessive: BEST1
thalassemia-beta, dominant inclusion-body: HBB
myopathy, proximal, with early respiratory muscle involvement: TTN
spinal muscular atrophy, lower extremity-predominant 1, ad: DYNC1H1
{pancreatitis, chronic, susceptibility to}: CTRC
nystagmus, infantile periodic alternating, x-linked: FRMD7
immunodeficiency due to defect in mapbp-interacting protein: LAMTOR2
spondylocostal dysostosis 2, autosomal recessive: MESP2
{hiv-1 viremia, susceptibility to}: HLA-C
frontotemporal lobar degeneration with ubiquitin-positive inclusions: GRN
{schizophrenia, susceptibility to, 14}: SCZD14
